# negative regulation of eosinophil extravasation (GO:2000420)

Organism: Homo sapiens
Source: miEAA, GO Annotations indirect mature

microRNAs (10):
hsa-miR-20a-5p hsa-miR-92a-3p hsa-miR-519d-3p hsa-miR-92b-3p hsa-miR-20b-5p hsa-miR-32-5p hsa-miR-17-5p hsa-miR-101-3p hsa-miR-93-5p hsa-miR-106b-5p
